Regulator: mmu-miR-7b-5p
Species: Mus musculus
Database: RegNetwork

Targets (479):
4930480E11Rik, 5430402E10Rik, Abcg4, Abhd1, Abhd8, Ablim1, Ace, Acsl4, Acsm2, Adam11, Adam28, Adgre4, Adgrl2, Aff1, Agbl5, Ahrr, Aldh1a7, Alox5ap, Ambra1, Anapc15, Ankfy1, Ankrd12, Apoa2, Arf4, Arid2,
Arid4a, Arih1, Arl8b, Arpp21, Art3, Aspa, Asxl1, Atf7ip, Atp10d, Atp2b2, Atrn, Atxn1, Atxn7, Atxn7l3b, Aup1, AW549877, Bace1, BC003266, BC107364, Bcorl1, Bhlha9, Bloc1s4, Bnc2, Boc, Bpifb2,
Braf, Brca1, Brd3, Bri3, C87436, Ca7, Cadm3, Calr, Calu, Cand1, Capza1, Cat, Ccdc120, Ccdc122, Ccdc43, Ccnd3, Ccser2, Cct3, Cda, Cdc73, Cep152, Cep19, Cggbp1, Champ1, Chd3,
Chodl, Chsy3, Ckap4, Clasp2, Clip3, Cmas, Cnn3, Cnnm4, Cnot1, Cnot8, Cnppd1, Cntn1, Col1a2, Col2a1, Cox8a, Coxfa4, Creb1, Crk, Crls1, Crtap, Cry2, Csmd1, Cstf3, Ctcf, Ctdsp2,
Ctsk, Cul4b, Cutal, Cysltr1, Cyth3, Dach1, Dcun1d5, Ddit4, Defb42, Dhcr24, Dlgap1, Dmrt2, Dnajb11, Dnajc5, Dnmt3a, Dnmt3l, Doc2b, Eapp, Ech1, Eed, Eif2s1, Eif4e, Eif4g2, Eif4g3, Eif5b,
Elfn2, Emcn, Enah, Epha8, Eppin, Erg28, Esrrg, Extl3, Fam131b, Fam168a, Fam168b, Fam229b, Fam53c, Farsb, Fat3, Fbxl14, Fbxo28, Fbxw2, Fndc4, Fos, Fryl, Fxr1, G3bp2, Gabbr1, Gal3st3,
Galnt3, Gata6, Ggt7, Ghitm, Gjc1, Gkap1, Gli3, Gm11437, Gmeb1, Gpr88, Grina, Gss, Gtf2a1, Gtf2b, Gypa, Hcn1, Hdlbp, Hells, Herpud2, Hnrnpul2, Homer1, Hpcal4, Hs3st5, Hycc2, Ide,
Ids, Igf2bp2, Il11, Il15ra, Il1b, Insig2, Ipo11, Irs4, Itch, Itsn2, Jade1, Jcad, Kansl1l, Kcnip4, Kdm2a, Kdm3b, Kdm7a, Kif13a, Kif16b, Klf12, Klf4, Klhl18, Klhl6, Kmt2a, Kmt5a,
Krt23, Krt27, Krt33a, Lca5, Lemd3, Leng1, Lmbr1l, Lpl, Lrrc4c, Lrrc51, Lrrc71, Lrrc8a, Lrtm2, Ltn1, Lypd3, Macrod2, Map4, Map7d1, Mapk4, Mapkap1, Mapre1, Mecp2, Med13l, Megf9, Meiob,
Mex3b, Mfrp, Mindy4, Mknk1, Mmp9, Mpc1, Msantd3, Msh3, Mup20, Myrip, Naa60, Ncmap, Necab1, Negr1, Neto2, Nfib, Nherf1, Nlgn2, Nlrx1, Nmb, Nr1h2, Nr2c1, Nrep, Nrn1, Nrsn1,
Nudt7, Nup210, Ogt, Orai1, Osbpl11, Osr2, Otog, Otud5, Oxr1, P4htm, Pan2, Pappa, Parp1, Parp8, Patl1, Pax6, Pde4a, Pdk3, Perp, Pfkm, Pfn2, Phactr1, Phaf1, Phf21a, Phkb,
Phox2b, Pias1, Pigb, Pih1d1, Pik3cd, Pim1, Pitpna, Plagl2, Plcb1, Pld1, Plod3, Plp2, Plscr1l1, Pmepa1, Pmis2, Pold4, Pole4, Pom121l2, Ppfia3, Ppp1r2, Praf2, Prim2, Prkcb, Prokr2, Pros1,
Prrc1, Psmd5, Psme3, Psrc1, Ptgfrn, Ptk2, Pvt1, Rab5if, Rad51d, Raf1, Ralgapa2, Rb1, Rbfox1, Rbfox3, Rc3h2, Rcn2, Rcsd1, Rela, Relb, Rfx3, Rfx7, Rgs7bp, Rgs8, Rimkla, Rnf141,
Rnf144a, Rnf150, Rnf20, Ro60, Rpgrip1, Rps6kb1, Rras2, Rsbn1, Rsbn1l, Rsf1, Rspry1, Rybp, Sall4, Scamp5, Scgb3a2, Scn2b, Scn7a, Scn8a, Scrt1, Sec24a, Sec24c, Sec31a, Selenos, Selenot, Sema3a,
Sema4c, Sema6a, Sema6d, Septin8, Serp1, Serpinf2, Sft2d2, Sgk1, Sh3bgrl, Sh3d19, Sh3rf1, Shank3, Siglec1, Ski, Skp1, Sla2, Slc12a5, Slc12a8, Slc17a1, Slc1a2, Slc22a23, Slc23a2, Slc25a15, Slc25a16, Slc38a2,
Slc38a4, Slc4a4, Slc4a7, Slc5a3, Slc6a8, Slc6a9, Smarcd1, Smg1, Smg6, Smpdl3a, Smyd5, Snca, Snhg11, Snrnp27, Snx7, Socs7, Sp1, Sparc, Spata2, Spmip4, Spr, Sprr2j-ps, Spty2d1, Srf, Srgap2,
Srrm3, Srsf1, Srsf4, St8sia3, Steep1, Stimate, Sting1, Stk26, Stk35, Stox2, Stxbp6, Susd6, Svbp, Tafa1, Tbc1d10b, Tcf12, Tcf4, Tesmin, Tfrc, Tgfb2, Tial1, Tmed9, Tmem167b, Tmem239, Tmem37,
Tmub2, Tnrc6a, Tnrc6b, Trim45, Trmt13, Trp53inp2, Ttc14, Ttyh1, U2surp, Ube2d2a, Ube2d3, Ube2g1, Ube2k, Ube2q2l, Ublcp1, Uchl1, Ulk2, Usf3, Usp9x, Vdac1, Vdac3, Vma21, Vps26a, Vta1, Wasf3,
Wdr47, Wipf2, Wnt2b, Wwp1, Xiap, Xirp2, Xpo7, Zbtb2, Zbtb4, Zbtb43, Zbtb8b, Zc3h4, Zdhhc5, Zdhhc6, Zeb2os, Zfp148, Zfp212, Zfp287, Zfp346, Zfp366, Zfp395, Zfp503, Zfp820, Zfp866, Zfp91,
Zic3, Zmat2, Zranb3, Zswim3
